ephrin receptor signaling pathway
Macaca mulatta, Gene Ontology annotations

The series of molecular signals initiated by ephrin binding to its receptor, and ending with the regulation of a downstream cellular process, e.g. transcription.

Identifier: GO:0048013
Synonyms: Eph receptor signaling pathway; Eph receptor signalling pathway
Parent terms: is a cell surface receptor protein tyrosine kinase signaling pathway
Aspect: biological process
Evidence codes: IBA biological aspect of ancestor; IEA electronic annotation; ISS sequence or structural similarity

Genes annotated directly (1):
- EPHA4 (EPH receptor A4): involved in, IBA; IEA; ISS

Genes annotated directly: involved in, IBA (6):
- ANKS1B (ankyrin repeat and sterile alpha motif domain containing 1B)
- CHN1 (chimerin 1)
- EFNB3 (ephrin B3)
- EPHA10 (EPH receptor A10)
- NCK1 (NCK adaptor protein 1)
- NCK2 (NCK adaptor protein 2)

Genes annotated directly: involved in, IEA; IBA (9):
- EFNA1 (ephrin A1)
- EFNA3 (ephrin A3)
- EFNA5 (ephrin A5)
- EFNB1 (ephrin B1)
- EPHA5 (EPH receptor A5)
- EPHA6 (EPH receptor A6)
- EPHB3 (EPH receptor B3)
- EPHB4 (EPH receptor B4)
- EPHB6 (EPH receptor B6)

Genes annotated directly: involved in, IBA; IEA (7):
ANKS1A, EFNA2, EFNB2, EPHA3, EPHA7, EPHB1, EPHB2

Genes annotated directly: involved in, IEA (12):
- ABL1 (ABL proto-oncogene 1, non-receptor tyrosine kinase)
- CDK5R1 (cyclin dependent kinase 5 regulatory subunit 1)
- CRK (CRK proto-oncogene, adaptor protein)
- EFNA4 (ephrin A4)
- EPHA1 (EPH receptor A1)
- EPHA2 (EPH receptor A2)
- EPHA8 (EPH receptor A8)
- LYN (LYN proto-oncogene, Src family tyrosine kinase)
- NGEF (neuronal guanine nucleotide exchange factor)
- PTPN11 (protein tyrosine phosphatase non-receptor type 11)
- RASA1 (RAS p21 protein activator 1)
- SIPA1L1 (signal induced proliferation associated 1 like 1)
